Gene set: BL992 (INCENP)
Species: Homo sapiens
Database: Harmonizome dataset NURSA Protein Complexes
Set type: protein complex
Association: protein-protein complex associations by identification of protein in complex recovered using IP-MS
Measurement: protein complex by immuno-precipitation followed by mass spectrometry

Genes (168):
GPS2, NUCLEOLIN, INCENP, MARS1, KPNB1, NUMA1, RABEP1, EIF2S1, SPTBN1, SF3B3, LDHA, DHX9, SPINK5, HRNR, RPL7, NPM1, RPLP0, NDUFS2, SMARCA4, HNRNPR, CLASP1, PARP1, XRCC6, HSPA8, RFC2,
CCAR2, GTF3C2, RPS27A, CSTA, HSP90AA1, CHERP, HSPD1, CKAP5, ARID2, TRIM28, HNRNPA1, GATAD2A, PCBP2, GTF2I, SF3B2, HNRNPK, TUBB, C4B, SLTM, RBM39, DCTN1, U2SURP, EXOSC6, LYZ, AURKB,
BSN, EIF3CL, PPP1R12C, DDX17, TOP2A, RPL6, DDX21, PRDX6, PCM1, PPP1CB, SHMT2, POLR3A, BAG2, LMNA, RPS3A, KHDRBS1, TUBB4B, SF3A1, LARS1, DDX46, H1-1, PPP1R12A, PBRM1, WDR5, RPS13,
RAD50, RPS2, PCBP1, YWHAE, MYL12A, MYH9, DIAPH3, HSPA9, TOP2B, RPL5, DDX50, SFPQ, HCFC1, PRDX2, ACTB, ANXA2, HSP90B1, RCN1, DDX5, NONO, PUM1, CLTC, DYNC1H1, AKAP6, DLAT,
DMBT1, SYNCRIP, SNRNP200, PLOD3, LRRC10, FLNA, RIF1, EPRS1, CNOT1, TPR, HSPA5, CDC5L, NOP56, RFC3, TUBA3E, MATR3, CLASP2, IARS1, RRBP1, AKAP13, RPL8, RACGAP1, HNRNPU, KARS1, RFC4,
PRDX1, HNRNPM, EEF1D, RPSA, EXOSC9, INTS4, TARDBP, HSPA1B, DDB1, PRKDC, VIM, PHLPP1, PDCD10, SF3B1, LILRB1, ACTC1, MAGED2, HSP90AB1, SMARCC2, HSPA1L, INPPL1, FUBP1, SMC3, MRTFB, EXOSC10,
RARS1, SMC1A, PLOD1, HDAC1, PTBP1, RPS17, VARS1, DHX15, TOP1, ILF3, ELAVL1, TPX2, SMARCA5, RPS3, IQGAP1, SETD1A, HSPA6, U2AF1
